congenital disorder of glycosylation In
Xenopus tropicalis, Alliance of Genome Resources disease annotations

A congenital disorder of glycosylation I that is characterized by poorly coordinated suck resulting in difficulty feeding and failure to thrive, myoclonic jerks with hypotonia and brisk reflexes progressing to a seizure disorder, roving eyes, developmental delay, poor to absent visual contact, and sensorineural hearing loss and has material basis in homozygous or compound heterozygous mutation in the RFT1 gene on chromosome 3p21.

Identifier: DOID:0080566
Synonyms: CDG1N; CDG In; CDGIn; congenital disorder of glycosylation 1n; congenital disorder of glycosylation, type 1N; congenital disorder of glycosylation, type In
Parent terms: is a congenital disorder of glycosylation type I; is a autosomal recessive disease
Evidence codes: IEA electronic annotation

Associated genes (1):
- rft1 (RFT1 homolog): implicated via orthology, IEA based on RFT1 (Hsa)
